Enterocytes, Villus
Mus musculus, singleCellBase

Papers: A reinforcing HNF4-SMAD4 feed-forward module stabilizes enterocyte identity
Tissue: Villus

Markers, PMID 30988513 (4):
- Apoc3 (apolipoprotein C-III)
- Lct (lactase)
- Npc1l1 (NPC1 like intracellular cholesterol transporter 1)
- Slc6a19 (solute carrier family 6 (neurotransmitter transporter), member 19)
